# HAX1

Organism: Homo sapiens
Source: miEAA, NPInter mature

microRNAs (7):
- hsa-miR-28-3p
- hsa-miR-3167
- hsa-miR-876-5p
- hsa-miR-331-3p
- hsa-miR-31-5p
- hsa-miR-21-3p
- hsa-miR-590-3p
